cytoskeletal adaptor activity
Homo sapiens, Gene Ontology annotations

The binding activity of a protein that brings together a cytoskeletal protein (either a microtubule or actin filament, spindle pole body, or protein directly bound to them) and one or more other molecules, permitting them to function in a coordinated way.

Identifier: GO:0008093
Parent terms: is a protein-macromolecule adaptor activity
Child terms with annotated genes: cytoskeletal protein-membrane anchor activity (11)
Aspect: molecular function
Evidence codes: IBA biological aspect of ancestor; IDA direct assay; IEA electronic annotation; ISS sequence or structural similarity; NAS non-traceable author statement; TAS traceable author statement

Genes annotated directly (21):
- ABI2 (abl interactor 2): enables, TAS PMID:12011975
- ADD1 (adducin 1): enables, IDA PMID:7642559
- ADD2 (adducin 2): enables, IDA PMID:7642559
- ANK1 (ankyrin 1): enables, TAS PMID:11427698; IDA PMID:379653; IBA
- BAIAP2 (BAR/IMD domain containing adaptor protein 2): enables, TAS PMID:10343108; IEA
- BICD1 (BICD cargo adaptor 1): enables, IDA PMID:12447383; IEA; IBA
- BICD2 (BICD cargo adaptor 2): enables, IEA
- BIN3 (bridging integrator 3): enables, NAS PMID:11274158
- GAS2L1 (growth arrest specific 2 like 1): enables, IDA PMID:12584248; IEA
- GAS2L2 (growth arrest specific 2 like 2): enables, IDA PMID:12584248; IEA
- IFFO1 (intermediate filament family orphan 1): enables, IDA (part of double-strand break repair via nonhomologous end joining; part of DNA double-strand break attachment to nuclear envelope; occurs in site of double-strand break; has input LMNA; has input XRCC4) PMID:31548606
- MAP1A (microtubule associated protein 1A): enables, ISS (has start location microtubule; occurs in brain; has input UniProtKB:Q91XM9; has start location microtubule; occurs in brain); IEA
- MARK4 (microtubule affinity regulating kinase 4): enables, IDA (has input NLRP3) PMID:28656979; IEA
- MICALL1 (MICAL like 1): enables, IDA (has input EHD1) PMID:31615969
- NCK1 (NCK adaptor protein 1): enables, NAS PMID:12110186
- NCK2 (NCK adaptor protein 2): enables, NAS PMID:12110186
- OBSL1 (obscurin like cytoskeletal adaptor 1): enables, NAS PMID:17289344
- SDCBP (syndecan binding protein): enables, NAS PMID:9391086
- SORBS2 (sorbin and SH3 domain containing 2): enables, TAS PMID:9211900
- SPTBN4 (spectrin beta, non-erythrocytic 4): enables, ISS; IEA
- WIPF1 (WAS/WASL interacting protein family member 1): enables, IDA PMID:17141616

Genes annotated directly: enables, IBA (5):
- CEP57 (centrosomal protein 57)
- INSC (INSC spindle orientation adaptor protein)
- CEP57L1 (centrosomal protein 57 like 1)
- ANK2 (ankyrin 2)
- ANK3 (ankyrin 3)

Further genes annotated to more specific terms (9):
- ACTR1A (actin related protein 1A)
- ACTR1B (actin related protein 1B)
- DCTN2 (dynactin subunit 2)
- EPB41L3 (erythrocyte membrane protein band 4.1 like 3)
- HIP1 (huntingtin interacting protein 1)
- HIP1R (huntingtin interacting protein 1 related)
- JUP (junction plakoglobin)
- PALM (paralemmin)
- SYN1 (synapsin I)
